Compounds and their targets, DGIdb
Organism: Homo sapiens

COMPOUND 18C [PMID: 25901531]: HSP90B1 (inhibitor; GuideToPharmacology)
ARIMOCLOMOL: HSP90B2P (TTD)
Heat shock protein vaccine: HSP90B2P (TTD)
AG-707: HSPA1A (TTD)
Minnelide 001: HSPA1A (TTD)
AEG-33773: HSPA1A (TTD)
MINNELIDE: HSPA1A (TTD)
AG-858: HSPA1A (TTD)
Enkastim-ev: HSPA1A (TTD)
H-103: HSPA1A (TTD)
AIMPILA: HSPA1A (TdgClinicalTrial)
DIAZOOXONORLEUCINE: HSPA4 (NCI)
PHOTOFRIN: HSPA4 (NCI)
GDNF: HSPA4 (NCI); MAPK1 (NCI)
STROBOPININ: HSPA5 (DTC)
SAM-6: HSPA5 (TTD)
IT-139: HSPA5 (TTD)
RUTHENIUM-BASED TRANSFERRIN TARGETING AGENT NKP-1339: HSPA5 (TTD); MAPK8 (TTD)
NSC-119910: HSPA8 (DTC)
FORIGERIMOD ACETATE: HSPA8 (inhibitor; ChEMBL)
RHODACYANINE ANALOG MKT-077: HSPA9 (NCI, TTD)
DNDI1417169: HSPB1 (DTC)
DICARBONODITHIOIMIDIC DIAMIDE: HSPB1 (DTC)
4,6-DICHLORORESORCINOL: HSPB1 (DTC)
CYROMAZINE: HSPB1 (DTC)
NSC-67746: HSPB1 (DTC); AR (DTC); PPARD (DTC)
HYDRASTININE HYDROCHLORIDE: HSPB1 (DTC); HSD17B10 (DTC)
BUFOTENINE: HSPB1 (DTC); HTR1D (inhibitor; GuideToPharmacology); HTR2A (inhibitor; GuideToPharmacology)
APATORSEN: HSPB1 (inhibitor; CancerCommons, TTD, TdgClinicalTrial)
AZX-100: HSPB6 (TTD)
CETRORELIX: HSPD1 (NCI); GNRHR (inhibitor; GuideToPharmacology, TEND, TTD, TdgClinicalTrial); SERPINE1 (NCI)
DIAPEP-277: HSPD1 (TTD)
XToll: HSPE1 (TTD)
D-20133: HSPG2 (TTD)
XYLOMETAZOLINE HYDROCHLORIDE: HTR1A (DTC)
ENSACULIN HYDROCHLORIDE: HTR1A (TTD)
AV-965: HTR1A (TTD)
DSP-1053: HTR1A (TTD)
SUN N4057: HTR1A (TTD)
TGFK09SD-ER: HTR1A (TTD)
